Disease: cataract 47
Species: Mus musculus
Database: Alliance of Genome Resources disease annotations
Description: A cataract that has material basis in heterozygous mutation in the SLC16A12 gene on chromosome 10q23, characterized by progressive juvenile cataract with microcornea.
Identifier: DOID:0070353
Synonyms: CJMG; CTRCT47; JUVENILE CATARACT-MICROCORNEA-RENAL GLUCOSURIA SYNDROME; juvenile cataract with microcornea; juvenile cataract with microcornea and glucosuria; SLC16A12-RELATED CONDITION
Parent terms: is a autosomal dominant disease; is a cataract; is a renal glycosuria
Evidence codes: IEA electronic annotation

Associated genes (1):
- Slc16a12 (solute carrier family 16 (monocarboxylic acid transporters), member 12): implicated via orthology, IEA based on SLC16A12 (Hsa)
